microRNA set: small nuclear ribonucleoprotein complex (GO:0030532)
Species: Homo sapiens
Database: miEAA, GO Annotations indirect mature

microRNAs (316):
hsa-miR-4485-5p hsa-miR-759 hsa-miR-940 hsa-miR-3165 hsa-miR-490-3p hsa-miR-6124 hsa-miR-6808-5p hsa-miR-7160-5p hsa-miR-5590-3p hsa-miR-6890-3p hsa-miR-6856-3p hsa-miR-643 hsa-miR-888-5p hsa-miR-19a-3p hsa-miR-454-5p hsa-miR-4722-3p hsa-miR-650 hsa-miR-6511b-5p hsa-miR-6749-5p hsa-miR-3155b hsa-miR-548f-5p hsa-miR-4766-5p hsa-miR-502-3p hsa-miR-3689a-3p hsa-miR-6511a-5p
hsa-miR-4755-3p hsa-miR-3674 hsa-miR-3614-5p hsa-miR-3122 hsa-miR-149-3p hsa-miR-6894-5p hsa-miR-512-5p hsa-miR-374a-5p hsa-miR-661 hsa-miR-489-3p hsa-miR-216a-5p hsa-miR-5690 hsa-miR-1273h-5p hsa-miR-937-5p hsa-miR-2467-3p hsa-miR-4327 hsa-miR-4633-3p hsa-miR-367-3p hsa-miR-30b-3p hsa-miR-3065-3p hsa-miR-6791-3p hsa-miR-498-5p hsa-miR-6721-5p hsa-miR-6799-5p hsa-miR-19b-3p
hsa-miR-6785-5p hsa-miR-125b-5p hsa-miR-92a-3p hsa-miR-5011-5p hsa-miR-7854-3p hsa-miR-6746-5p hsa-miR-7162-3p hsa-miR-6758-5p hsa-miR-4646-3p hsa-miR-1205 hsa-miR-6516-5p hsa-miR-98-5p hsa-miR-383-3p hsa-miR-6720-5p hsa-miR-124-3p hsa-miR-3116 hsa-miR-654-5p hsa-miR-4676-5p hsa-miR-137-3p hsa-miR-6830-5p hsa-miR-4478 hsa-miR-4722-5p hsa-miR-6077 hsa-miR-450a-1-3p hsa-miR-4768-3p
hsa-miR-4772-3p hsa-miR-216b-5p hsa-miR-6778-5p hsa-miR-218-5p hsa-miR-4470 hsa-miR-1228-3p hsa-miR-4649-3p hsa-miR-6851-5p hsa-miR-6771-5p hsa-miR-92b-3p hsa-miR-3120-3p hsa-miR-3612 hsa-miR-6807-5p hsa-let-7g-3p hsa-miR-4797-5p hsa-miR-24-3p hsa-miR-5704 hsa-miR-6833-5p hsa-miR-6774-5p hsa-miR-374b-5p hsa-miR-802 hsa-miR-371a-5p hsa-miR-183-3p hsa-miR-296-3p hsa-miR-26b-5p
hsa-miR-6837-5p hsa-miR-23b-5p hsa-miR-342-3p hsa-miR-6852-5p hsa-miR-4434 hsa-miR-6788-5p hsa-miR-6893-5p hsa-miR-508-5p hsa-miR-149-5p hsa-miR-4531 hsa-let-7d-3p hsa-miR-3192-5p hsa-miR-627-5p hsa-miR-4692 hsa-miR-25-3p hsa-miR-5703 hsa-miR-3911 hsa-miR-23a-5p hsa-miR-500a-3p hsa-miR-4456 hsa-miR-6715b-3p hsa-miR-6736-5p hsa-miR-921 hsa-miR-1306-5p hsa-miR-1908-3p
hsa-miR-4659a-5p hsa-miR-3664-3p hsa-miR-4516 hsa-miR-3155a hsa-miR-3689c hsa-miR-6742-3p hsa-miR-376b-3p hsa-miR-4457 hsa-miR-193b-3p hsa-miR-3714 hsa-miR-4680-5p hsa-miR-30c-2-3p hsa-miR-331-3p hsa-miR-139-5p hsa-miR-548aj-5p hsa-miR-34a-5p hsa-miR-4695-5p hsa-miR-6883-3p hsa-miR-4659b-5p hsa-miR-424-3p hsa-miR-320a-3p hsa-miR-4433b-5p hsa-miR-7847-3p hsa-miR-451b hsa-miR-192-5p
hsa-miR-548g-5p hsa-miR-4433a-3p hsa-miR-215-5p hsa-miR-10b-5p hsa-miR-3929 hsa-miR-3913-5p hsa-miR-4673 hsa-miR-7113-5p hsa-miR-4422 hsa-miR-660-3p hsa-miR-363-3p hsa-miR-6883-5p hsa-miR-6500-3p hsa-miR-6829-3p hsa-miR-4685-5p hsa-miR-6880-5p hsa-miR-1304-3p hsa-miR-330-3p hsa-miR-377-5p hsa-miR-410-3p hsa-miR-575 hsa-miR-766-5p hsa-miR-6715a-3p hsa-miR-8081 hsa-miR-3190-3p
hsa-let-7b-5p hsa-miR-4653-3p hsa-miR-6086 hsa-miR-340-5p hsa-miR-6512-3p hsa-miR-27b-5p hsa-miR-3665 hsa-miR-577 hsa-miR-6500-5p hsa-miR-548c-3p hsa-miR-4681 hsa-miR-501-3p hsa-miR-4481 hsa-miR-5590-5p hsa-miR-4793-3p hsa-miR-1206 hsa-miR-7106-5p hsa-miR-887-5p hsa-miR-32-5p hsa-miR-6727-3p hsa-miR-6823-5p hsa-miR-4701-3p hsa-miR-766-3p hsa-miR-642b-3p hsa-miR-6836-3p
hsa-miR-6884-5p hsa-miR-4717-5p hsa-miR-4745-5p hsa-miR-4638-3p hsa-miR-4514 hsa-miR-15a-3p hsa-miR-5586-3p hsa-miR-939-3p hsa-miR-6513-5p hsa-miR-4728-5p hsa-miR-6779-5p hsa-miR-3174 hsa-miR-148b-3p hsa-miR-612 hsa-miR-7977 hsa-miR-4738-3p hsa-miR-4736 hsa-miR-3692-3p hsa-miR-642a-3p hsa-miR-376a-3p hsa-miR-3148 hsa-miR-142-5p hsa-miR-7114-5p hsa-miR-6089 hsa-miR-1233-5p
hsa-miR-4330 hsa-miR-1295b-3p hsa-miR-4433a-5p hsa-miR-4428 hsa-miR-615-3p hsa-miR-183-5p hsa-miR-6858-3p hsa-miR-6778-3p hsa-miR-6860 hsa-miR-6735-3p hsa-miR-4432 hsa-miR-3689d hsa-miR-10a-5p hsa-miR-5189-5p hsa-miR-196a-5p hsa-miR-6741-3p hsa-miR-6780a-5p hsa-miR-6849-3p hsa-miR-4284 hsa-miR-125a-3p hsa-miR-576-3p hsa-miR-30c-1-3p hsa-miR-6783-3p hsa-miR-25-5p hsa-miR-1262
hsa-miR-6856-5p hsa-miR-541-3p hsa-miR-6854-5p hsa-miR-5001-3p hsa-miR-484 hsa-miR-1343-3p hsa-miR-6811-5p hsa-miR-6787-3p hsa-miR-8080 hsa-miR-500a-5p hsa-miR-485-5p hsa-miR-1292-3p hsa-miR-4699-3p hsa-miR-4318 hsa-miR-2861 hsa-miR-1285-3p hsa-miR-6499-3p hsa-miR-455-3p hsa-miR-649 hsa-miR-190a-3p hsa-miR-4645-5p hsa-miR-182-5p hsa-miR-551b-5p hsa-miR-2053 hsa-miR-6134
hsa-let-7a-2-3p hsa-miR-375-3p hsa-miR-28-5p hsa-miR-3689b-3p hsa-miR-4665-3p hsa-miR-6874-5p hsa-miR-4776-3p hsa-miR-4767 hsa-miR-1238-5p hsa-miR-1827 hsa-miR-548e-5p hsa-miR-665 hsa-miR-1281 hsa-miR-196a-3p hsa-miR-3187-5p hsa-miR-4418 hsa-miR-16-5p hsa-miR-4537 hsa-miR-6888-5p hsa-miR-6507-5p hsa-miR-7703 hsa-miR-1247-3p hsa-miR-5571-5p hsa-miR-4759 hsa-miR-4758-5p
hsa-miR-337-3p hsa-miR-5186 hsa-miR-509-5p hsa-miR-509-3-5p hsa-miR-4452 hsa-miR-877-3p hsa-miR-7851-3p hsa-miR-4668-5p hsa-miR-4257 hsa-miR-548x-5p hsa-miR-4638-5p hsa-miR-1910-3p hsa-miR-510-5p hsa-miR-4743-5p hsa-miR-1307-3p hsa-miR-3690
